Set: LINC00929
Species: Homo sapiens
Database: Enrichr library lncHUB lncRNA Co-Expression
Set type: genes whose expression correlates most with the named gene across public RNA-seq samples
Resource: https://amp.pharm.mssm.edu/lnchub/

Genes (100):
ACE ACTRT1 ADORA2A ALX3 AP1G2 ARRB2 ARRDC2 ART4 ASB13 ASGR2 BCHE BRF2 BTNL8 C1orf94 C5orf67 CACNA2D2 CD3G CGNL1 CHCHD5 CIB3 CPLX2 CSMD2 CST3 CTPS1 CXCR1
DEFB136 DNAJB11 EFNB1 EGLN2 ERO1B FAM180A FBXO4 GHRHR GIGYF2 GOT1L1 GPAT4 GRAMD4 GUCA1C HEBP1 HMGCLL1 HMGCS2 HOXC11 IGLON5 IL18BP INHA KCNH6 KCNH7 KCNJ6 KIF12 KLHDC9
LINC01556 LINC02898 LINC03042 LPA LRAT LSM1 LYZL2 MAGEB18 MAGEH1 MYMX MYO1A NENF NRG2 OAF OBSL1 OR10H4 OR1C1 PCP2 PKDCC PLAAT2 PLAAT4 PLG PMVK POPDC3 PROCR
RAB4B-EGLN2 RIIAD1 RIMS1 SLC13A2 SLC26A9 SLC29A1 SLC4A3 SMIM19 SMPDL3A SPSB1 STEAP3 SYN1 TBL1XR1 TCEAL1 TCEAL3 THTPA TIMP1 TM2D2 TMPRSS12 TWIST1 USP51 WDR83 WDR83OS WFDC10A ZNF703
